Gene list: lymphoma
Species: Homo sapiens
Database: Harmonizome dataset GeneRIF Biological Term Annotations
Description: A malignant (clonal) proliferation of B- lymphocytes or T- lymphocytes which involves the lymph nodes, bone marrow and/or extranodal sites. This category includes Non-Hodgkin lymphomas and Hodgkin lymphomas.. A cancer that affects lymphocytes that reside in the lymphatic system and in blood-forming organs.|A general term for various neoplastic diseases of the lymphoid tissue.|Any of a group of malignant tumors of lymphoid tissue that differ from HODGKIN DISEASE, being more heterogeneous with respect to malignant cell lineage, clinical course, prognosis, and therapy. The only common feature among these tumors is the absence of giant REED-STERNBERG CELLS, a characteristic of Hodgkin's disease. (Experimental Factor Ontology, EFO_0000574)
Set type: biological term
Association: gene-biological term associations from literature-supported statements describing functions of genes
Measurement: association by literature curation

Genes (847):
ABCA3, ABCB1, ABCC1, ABCC2, ABCG2, ABL1, ACSF3, ADAM10, ADAM19, ADARB1, AFF1, AFF3, AHI1, AHR, AHSG, AICDA, AIFM1, AKT1, AKT2, ALK, ALOX15, ALOX5, ANG, ANGPT2, ANPEP,
APAF1, APOBEC3B, APOBEC3G, APOH, AR, ARID1A, ASNS, ATM, AURKA, AURKB, B2M, BACH2, BAD, BAG3, BAG5, BAK1, BAX, BBC3, BCL10, BCL11A, BCL2, BCL2A1, BCL2L1, BCL2L11, BCL3,
BCL6, BCL7A, BCLAF1, BECN1, BIRC3, BIRC5, BIRC7, BLK, BLM, BMI1, BMP6, BMP7, BRAF, BRCA2, BRD2, BRD4, BSG, BTK, BTLA, BTRC, BUB1, BUB1B, C1QA, CADM1, CARD11,
CARS1, CASP1, CASP10, CASP3, CASP7, CASP8, CASP9, CBFA2T3, CBL, CCDC50, CCL1, CCL11, CCL17, CCL18, CCL19, CCL2, CCL20, CCL21, CCL26, CCN2, CCNA2, CCNB1, CCND1, CCND2, CCND3,
CCNE1, CCNH, CCR1, CCR10, CCR3, CCR4, CCR6, CCR7, CD14, CD160, CD163, CD19, CD1D, CD200, CD22, CD27, CD274, CD28, CD302, CD33, CD34, CD38, CD4, CD40, CD40LG,
CD44, CD46, CD47, CD5, CD55, CD58, CD59, CD68, CD7, CD70, CD74, CD79A, CD79B, CD80, CD81, CD83, CD86, CD8A, CD9, CD99, CDA, CDC25A, CDC25B, CDC42, CDC7,
CDK1, CDK4, CDK6, CDKN1A, CDKN1B, CDKN1C, CDKN2A, CDKN2B, CDKN2C, CEBPA, CEBPB, CEP85L, CES2, CFAP69, CFLAR, CHEK1, CHEK2, CHI3L1, CIITA, CKS1B, CLEC4M, CLU, CMIP, CNN3, CNR1,
COPS5, CR2, CREBBP, CRP, CSF1, CSF1R, CSF2, CSNK1A1, CT45A1, CTAGE1, CTLA4, CTNNB1, CTSD, CX3CR1, CXCL10, CXCL12, CXCL13, CXCL8, CXCR3, CXCR4, CXCR5, CYB5B, CYBA, CYBB, CYLD,
CYP1A1, CYP2C9, CYP2E1, DAPK1, DCK, DCLRE1C, DIABLO, DICER1, DLC1, DLEC1, DNAJB1, DNASE1L3, DNMT3A, DOK1, DPP4, DUSP2, E2F1, E2F4, EBF1, EBI3, EED, EGFR, EGR1, EIF2S1, EIF4E,
EML4, ENG, ENO2, ENPP2, EP300, EPB41L3, EPHX1, EPO, ERBB2, ERBB4, ERCC2, ERCC5, ESR1, ESR2, ETS1, ETV6, ETV7, EZH2, FABP7, FAS, FASLG, FBXO25, FCER2, FCGR2A, FCGR2B,
FCGR3A, FCRL4, FCRL5, FGF2, FGFR2, FGFR3, FGFR4, FHIT, FLI1, FLT1, FLT3, FLT3LG, FMOD, FN1, FOS, FOSL2, FOXM1, FOXO1, FOXO3, FOXP1, FOXP3, FSCN1, FUT4, FYN, G6PD,
GAS5, GATA3, GCSAM, GFI1B, GH1, GLI1, GLI2, GLI3, GLS, GNA13, GNLY, GPC5, GPR34, GRB2, GSK3B, GSTA1, GSTM1, GSTM3, GSTP1, GSTT1, GZMB, H1-2, H1-3, H1-4, H1-5,
H2AX, H3-3A, H3-4, H4C16, HACE1, HAMP, HAVCR2, HAX1, HCK, HDAC1, HDAC2, HDAC3, HDAC6, HGF, HGFAC, HIC1, HIF1A, HLA-A, HLA-B, HLA-DPB1, HLA-DQA1, HLA-DQB1, HLA-DRB1, HLA-E, HLA-G,
HMGA1, HMGB1, HOXB9, HPSE, HSD17B1, HSF1, HSP90B1, HSPA4, HSPH1, HTRA2, ICAM1, ICAM3, ICOS, ID2, ID4, IDH1, IDH2, IDO1, IFNAR2, IFNG, IGF1R, IGF2BP1, IGF2BP2, IGF2BP3, IGH,
IGK, IGL, IKBKB, IKZF1, IKZF2, IKZF3, IL10, IL10RA, IL10RB, IL11RA, IL12A, IL12B, IL12RB2, IL15, IL15RA, IL16, IL17A, IL17F, IL18, IL1B, IL1R2, IL1RN, IL2, IL21, IL21R,
IL22, IL22RA1, IL2RA, IL2RB, IL2RG, IL32, IL3RA, IL4, IL4I1, IL4R, IL5, IL6, IL7, IL9, IL9R, ILK, INPP5D, IRF3, IRF4, IRF5, IRF7, IRF8, ISL1, ITGAM, ITGB1,
ITGB2, ITGB3, ITK, JAK1, JAK2, JAK3, JUN, JUNB, JUND, KAT2B, KCNA3, KDM4C, KDR, KDSR, KIF2A, KIF5B, KIR2DL2, KIR2DS2, KIR3DL1, KIR3DL2, KIT, KLF2, KLF4, KLK3, KLRC1,
KLRD1, KLRK1, KMT2A, KMT2D, KMT5A, KRAS, KRT81, LAG3, LAMP1, LCK, LDHA, LEF1, LEP, LEPR, LGALS1, LGALS3, LGALS7, LILRA3, LMO2, LPP, LRP2, LTA, LY75, LYN, MAF,
MAGEA3, MALT1, MAP3K14, MAP3K7, MAP3K8, MAP4, MAPK1, MAPK14, MAPK3, MAPK7, MAPK8, MBL2, MCL1, MDM2, MDM4, MECP2, MEF2B, MET, MFHAS1, MGMT, MICB, MIF, MIR106B, MIR135A1, MIR135B,
MIR142, MIR143, MIR145, MIR146A, MIR146B, MIR148B, MIR150, MIR155, MIR155HG, MIR16-1, MIR16-2, MIR17, MIR181A2, MIR200A, MIR200B, MIR200C, MIR203A, MIR20A, MIR21, MIR210, MIR223, MIR23A, MIR24-1, MIR26A1, MIR26B,
MIR28, MIR29A, MIR29B1, MIR320D1, MIR34A, MIR502, MIR548M, MIR618, MIR9-1, MIR92A1, MIR96, MIXL1, MKI67, MKNK1, MME, MMP1, MMP14, MMP2, MMP3, MMP7, MMP9, MNDA, MNX1, MOS, MRE11,
MRPL37, MRTFA, MS4A1, MSC, MSH2, MSH6, MST1R, MT1A, MT2A, MTAP, MTDH, MTHFR, MTOR, MTR, MUC16, MUM1, MVP, MYC, MYCN, MYD88, MYH9, MZB1, NAMPT, NAPRT, NAT1,
NAT2, NAV3, NBN, NCAM1, NCR1, NDP, NECTIN2, NEWENTRY, NFATC2, NFKB1, NFKB2, NFKBIA, NFKBIZ, NKAIN2, NKX2-1, NME1, NOD2, NOS2, NOTCH1, NOTCH2, NPAS2, NPAT, NPM1, NQO1, NR0B2,
NR1I2, NR4A1, NRAS, NTSR1, NUCLEOLIN, ONECUT2, ORC4, OTX1, P2RY8, PABPC1, PAG1, PARP1, PAX2, PAX5, PBK, PCDH10, PCM1, PCSK1, PCSK2, PDCD1, PDCD1LG2, PDE4B, PDE7B, PDGFA, PDGFRA,
PDGFRB, PEBP4, PEG10, PER2, PGP, PGR, PIK3CA, PIK3CD, PIK3CG, PIM1, PIM2, PKM, PLA2G2A, PLAGL1, PLCG1, PLD2, PLIN2, PLK1, PLS3, PMAIP1, PML, POLI, POLM, POU2AF1, POU2F2,
PPARG, PPID, PRAME, PRDM1, PRF1, PRKAA2, PRKAB1, PRKAG3, PRKCB, PRKCD, PRKCH, PRKCQ, PRL, PRMT5, PRPF6, PRRC2A, PSMB1, PTEN, PTGS2, PTN, PTPN1, PTPN11, PTPN6, PTPRC, PTPRG,
PTPRJ, PTPRO, PTPRZ1, RAC1, RAD50, RANBP2, RASGRF2, RASSF1, RB1, RBL2, RDH11, RECQL4, REL, RELA, RELB, RFC1, RGS1, RGS13, RGS2, RGS5, RHOA, RHOH, RIOX2, RIPK1, RIPK4,
RNASET2, RNF213, RNF31, ROR1, RPS6, RPS6KB1, RRAD, RRM2, RYR1, S1PR1, S1PR2, SDC1, SEC31A, SEL1L, SELE, SELL, SELP, SERPINA1, SERPINA9, SERPINB9, SERPINC1, SET, SFPQ, SGMS1, SGTA,
SHH, SHMT1, SIK2, SIN3A, SIRT1, SIRT4, SKP2, SLAMF1, SLC16A1, SLC19A1, SLC22A8, SLC23A1, SLC23A2, SLC29A1, SLC2A1, SLC2A3, SMC2, SMC4, SNAI1, SNAI2, SOCS1, SOCS3, SORL1, SOX11, SOX5,
SPARC, SPHK2, SPI1, SPN, SPRR1A, SPRY2, SPTA1, SRC, STAT1, STAT3, STAT5A, STAT5B, STAT6, SUZ12, SYK, TACSTD2, TAP2, TBL1XR1, TBX21, TCF3, TCL1A, TCN2, TENM2, TERF2, TERT,
TET1, TET2, TFDP1, TFG, TG, TGFB1, TGFBR2, THBS1, THBS4, TIA1, TIAM1, TIMP1, TIMP2, TJP1, TK1, TLR2, TLR4, TLR7, TLR9, TLX1, TMEM176A, TMEM176B, TMEM260, TNF, TNFAIP3,
TNFRSF10A, TNFRSF10B, TNFRSF13B, TNFRSF13C, TNFRSF14, TNFRSF1A, TNFRSF1B, TNFRSF6B, TNFRSF8, TNFRSF9, TNFSF10, TNFSF11, TNFSF13, TNFSF13B, TNFSF9, TNIP1, TNIP2, TNK1, TOP2A, TP53, TP63, TP73, TRA, TRAF1, TRAF3,
TRB, TRBV6-2, TRD, TRG, TSN, TTR, TUBB2A, TUBB3, TWIST1, TXN, TYMS, UBA1, UBR5, UGT1A1, UQCC1, USP18, VAV1, VCAN, VDR, VEGFA, VEGFC, VEGFD, VHL, VKORC1, WNT10A,
WNT3, WNT5A, WRN, WT1, WWOX, XBP1, XCR1, XIAP, XPA, XPC, XPO1, XRCC1, XRCC3, YBX1, YWHAZ, YY1, ZAP70, ZBTB16, ZBTB7A, ZC3HC1, ZEB1, ZHX2
